# MAPK11

Organism: Homo sapiens
Source: Enrichr library KEA 2015
Set type: substrates of a kinase
Resource: http://amp.pharm.mssm.edu/Enrichr

Genes (15):
- E2F1 (E2F transcription factor 1)
- HBP1 (HMG-box transcription factor 1)
- RPTOR (regulatory associated protein of MTOR complex 1)
- CDC25B (cell division cycle 25B)
- CCND3 (cyclin D3)
- EEF2K (eukaryotic elongation factor 2 kinase)
- ZBTB21 (zinc finger and BTB domain containing 21)
- GYS1 (glycogen synthase 1)
- NR3C1 (nuclear receptor subfamily 3 group C member 1)
- HNF4A (hepatocyte nuclear factor 4 alpha)
- EGFR (epidermal growth factor receptor)
- STAT1 (signal transducer and activator of transcription 1)
- MAPKAPK5 (MAPK activated protein kinase 5)
- PRKCE (protein kinase C epsilon)
- EWSR1 (EWS RNA binding protein 1)
